CTD Gene-Disease Associations
Organism: Homo sapiens
Source: Harmonizome
Disease-gene interactions from manually curated literature

AAT1 (Aortic Aneurysm, Familial Thoracic 1)
PPFIBP1, ALK (Plasma Cell Granuloma, Pulmonary)
BRCA1, AKT1, PRKN, PIK3CA, OPCML, MSH6 (BREAST-OVARIAN CANCER, FAMILIAL, SUSCEPTIBILITY TO, 1)
GP9, GP1BA, GP1BB (Bernard-Soulier Syndrome; OMIM mapping confirmed by DO. [SN]. (Human Disease Ontology, DOID_2217))
CYP17A1 (Adrenal hyperplasia, congenital, type 5)
VWF (von Willebrand Disease, Type 2)
FOXO1, PAX7, PAX3, TP73 (Rhabdomyosarcoma, Alveolar)
TNNI3 (CARDIOMYOPATHY, FAMILIAL HYPERTROPHIC, 7)
IL12B, IL12RB1, IFNGR1, IFNGR2, STAT1 (Mycobacterium Infections, Nontuberculous)
AGT, MAPK3, EDN1, MAPK1 (Spinal Cord Ischemia)
UROC1 (Urocanase deficiency)
IFNAR1, OAS1 (Virus Diseases)
SCAX3 (Spinocerebellar ataxia, X-linked, 3)
GCH1 (Dystonia, Dopa-responsive)
WDR35 (CRANIOECTODERMAL DYSPLASIA 2)
ACOX1 (Peroxisomal ACYL-COA oxidase deficiency; A peroxisomal disease that is characterized by hypotonia and seizures in the neonatal period and neurological regression in early infancy. (Human Disease Ontology, DOID_0050797))
PTPN11, EPHA2, RAF1, PTEN (LEOPARD Syndrome; OMIM mapping confirmed by DO. [SN]. (Human Disease Ontology, DOID_14291))
FIG4 (Amyotrophic Lateral Sclerosis 11; A type of ALS caused_by mutation located_in FIG4 gene located_in chromosome 6. (Human Disease Ontology, DOID_0060202))
OTC (ORNITHINE TRANSCARBAMYLASE DEFICIENCY, HYPERAMMONEMIA DUE TO)
KRT3, KRT12 (Corneal Dystrophy, Juvenile Epithelial of Meesmann)
IRF5 (Inflammatory Bowel Disease 14)
DFNB85 (DEAFNESS, AUTOSOMAL RECESSIVE 85)
KCNJ5 (LONG QT SYNDROME 13)
ALS2 (Hereditary spastic paralysis, infantile onset ascending)
CTSC (Papillon-Lefevre Disease; OMIM mapping confirmed by DO. [SN]. (Human Disease Ontology, DOID_3389))
TNF (Cardiovirus Infections)
IFIH1, CLEC16A (IgA Deficiency; A B cell deficiency that is an autosomal recessive disorder caused by mutation in the IgA (CD79 alpha) antigen receptor. (Human Disease Ontology, DOID_0060025))
SLC12A1 (Bartter syndrome, antenatal type 1)
IDDM15 (Diabetes Mellitus, Insulin-Dependent, 15)
PHKA1 (Glycogen Storage Disease, Type IXD; Glycogen storage disease due to muscle phosphorylase kinase (PhK) deficiency is a benign inborn error of glycogen metabolism characterized by exercise intolerance. (Orphanet Rare Disease Ontology, Orphanet_715))
